Organism: Homo sapiens
Source: miEAA, miRTarBase mature

microRNAs (1):
- hsa-miR-335-5p

microRNA set: DEFB106B
